Structure: ray 9
Species: Caenorhabditis elegans
Database: Alliance of Genome Resources curated wild-type expression
Description: male sensory organ, most posterior.
Identifier: WBbt:0006954
Parent terms: is a ray
Child terms with annotated genes: ray 9 left (39); ray 9 right (39)

Genes expressed here (4):
- lgc-35 (Gamma-aminobutyric acid receptor subunit beta): (Nematoda Life Stage, in situ reporter) PMID:25673867
- smp-1 (Sema domain-containing protein;Semaphorin-1A): (Nematoda Life Stage, in situ reporter) PMID:15073148
- smp-2 (Sema domain-containing protein): (Nematoda Life Stage, in situ reporter) PMID:15073148
- efhc-1 (DM10 domain-containing protein): (Nematoda Life Stage, in situ reporter) PMID:30810526; (Nematoda Life Stage, expression assay) PMID:30810526

Further genes annotated to more specific terms (39):
arl-13, arl-6, atp-2, bbs-1, bbs-2, bbs-5, bbs-8, cat-2, ceh-13, che-13, che-2, cwp-5, dmd-3, eat-20, eat-4, ida-1, ins-2, klp-6, ldb-1, lov-1, mab-20, mab-21, mab-23, mab-3, mab-7,
mec-6, nphp-1, nphp-4, osm-12, osm-5, osm-9, pkd-2, ram-5, sin-3, sop-3, srd-1, stam-1, ten-1, unc-130
